Lung-b Cell
Homo sapiens, Enrichr library Tabula Sapiens

Set type: marker genes of a cell type
Resource: https://tabula-sapiens-portal.ds.czbiohub.org/

Genes (100):
ACTG1, B2M, BTG1, CD37, CD52, CD74, EEF1A1, EEF1B2, EIF1, FAU, FTH1, FTL, H3-3B, HLA-A, HLA-DPA1, HLA-DRA, JUND, LTB, MT-ATP6, MT-CO1, MT-CO2, MT-CO3, MT-CYB, MT-ND1, MT-ND2,
MT-ND3, MT-ND4, MT-ND5, MT2A, NACA, PTMA, RACK1, RPL10A, RPL11, RPL12, RPL13A, RPL14, RPL15, RPL18, RPL18A, RPL19, RPL21, RPL23A, RPL26, RPL27, RPL27A, RPL28, RPL29, RPL3, RPL30,
RPL32, RPL34, RPL35, RPL35A, RPL36, RPL37, RPL37A, RPL39, RPL41, RPL5, RPL6, RPL7A, RPL8, RPL9, RPLP0, RPLP1, RPLP2, RPS11, RPS13, RPS14, RPS15, RPS15A, RPS16, RPS18, RPS19,
RPS2, RPS20, RPS21, RPS23, RPS24, RPS25, RPS27, RPS27A, RPS28, RPS29, RPS3, RPS3A, RPS4X, RPS5, RPS6, RPS7, RPS8, RPS9, RPSA, SCGB1A1, TMSB10, TMSB4X, TPT1, TXNIP, UBA52
